microRNA set: interleukin-16 receptor activity (GO:0042012)
Species: Homo sapiens
Database: miEAA, GO Annotations indirect mature

microRNAs (26):
hsa-miR-181a-5p, hsa-miR-3125, hsa-miR-3674, hsa-miR-3916, hsa-miR-4470, hsa-miR-4505, hsa-miR-450b-3p, hsa-miR-4695-5p, hsa-miR-4713-3p, hsa-miR-4731-5p, hsa-miR-4732-5p, hsa-miR-4768-3p, hsa-miR-4786-3p, hsa-miR-485-5p, hsa-miR-5197-5p, hsa-miR-5787, hsa-miR-638, hsa-miR-665, hsa-miR-6784-5p, hsa-miR-6832-5p, hsa-miR-6840-3p, hsa-miR-6859-5p, hsa-miR-6884-5p, hsa-miR-769-3p, hsa-miR-7843-3p,
hsa-miR-877-5p
